Regulator: CREB3 (cAMP responsive element binding protein 3)
Species: Homo sapiens
Database: RegNetwork

Targets (18):
APPBP2 AQP2 BNIP2 CCR1 CREBBP CXCR4 EMD EP300 GSK3B HCFC1 MALL MITF NFIL3 PRKACA PRKACB PRKACG PRKX STX8
